Organism: Homo sapiens
Source: miEAA, GO Annotations indirect mature

microRNAs (31):
- hsa-miR-1283
- hsa-miR-1305
- hsa-miR-155-5p
- hsa-miR-186-3p
- hsa-miR-1915-5p
- hsa-miR-192-5p
- hsa-miR-2115-5p
- hsa-miR-215-5p
- hsa-miR-216b-5p
- hsa-miR-335-3p
- hsa-miR-335-5p
- hsa-miR-3671
- hsa-miR-378b
- hsa-miR-3977
- hsa-miR-4421
- hsa-miR-4705
- hsa-miR-4762-5p
- hsa-miR-502-5p
- hsa-miR-511-5p
- hsa-miR-516a-3p
- hsa-miR-516b-3p
- hsa-miR-5699-3p
- hsa-miR-607
- hsa-miR-6748-3p
- hsa-miR-6826-5p
- hsa-miR-6830-3p
- hsa-miR-6841-3p
- hsa-miR-7152-5p
- hsa-miR-7162-5p
- hsa-miR-7705
- hsa-miR-92a-3p

microRNA set: salivary gland development (GO:0007431)
